DisGeNET Gene-Phenotype Associations
Organism: Homo sapiens
Source: Harmonizome
Gene-phenotype associations sourced from curated repositories, GWAS catalogues, animal models and the scientific literature

Adiadochokinesis: RFC1, RPL27A, SCN8A, SNX14
Bads Syndrome: GP5
Subependymal Nodules: IFNG, TSC1, TSC2
  Small nodular masses which originate in the subependymal region of the lateral ventricles and protrude into the ventricular cavity. They may represent subependymal hamartomas of tuberous sclerosis or nodular heterotopia of grey matter. (Human Phenotype Ontology, HP_0009716)
Hypoglycinemia: PHGDH, PSAT1
  An abnormally reduced concentration of glycine in the blood. (Human Phenotype Ontology, HP_0012277)
Freckled Genitalia: BMPR1A, PTEN
Ketoacidosis: ACAT1
  Acidosis resulting from accumulation of ketone bodies. (Human Phenotype Ontology, HP_0001993)
Metaphyseal Dappling: COL2A1
  The presence of spots or rounded patches of abnormally increased density of metaphyseal bone. (Human Phenotype Ontology, HP_0011860)
Hyperalphalipoproteinemia: PPARA
  An elevated concentration of high-density lipoprotein cholesterol (HDL) in the blood. (Human Phenotype Ontology, HP_0012184)
Hyperesthesia: ATL1, COL1A1, CSF1R, HTR7, KNG1, PLXNA3
Globozoospermia: DPY19L2, NANOS1, NECTIN2, NECTIN3, NOS3, SPATA16
  Any structural anomaly of the acrosome resulting in a round sperm head. (Human Phenotype Ontology, HP_0012205)
Benzodiazepine Abuse: BAIAP3, UNC13B
Postpericardiotomy Syndrome: INPP5K, IRF6, MEFV
Amelogenesis Imperfecta: ROGDI
  A dental enamel hypoplasia characterized by abnormal enamel formation. (Human Disease Ontology, DOID_2187)
Truncal Titubation: BRAT1, HYCC1, FLVCR1, PURA, SCN2A
Pancreatic Cancer: BRCA1
  An endocrine gland cancer located_in the pancreas. (Human Disease Ontology, DOID_1793)
Brown Urine: HMBS
Oligosacchariduria: FUCA1, OCRL
  Increased urinary excretion of oligosaccharides (low molecular weight carbohydrate chains composed of at least three monosaccharide subunits), derived from a partial degradation of glycoproteins. (Human Phenotype Ontology, HP_0010471)
True Anophthalmia: SMOC1
Hypersarcosinuria: SARDH
Pseudocoloboma: CLDN19, IDH3A
Metaphyseal Spurs: ATP7A, DYNC2H1, KIAA0753, MATN3
  Bony outgrowths that extend laterally from the margin of the metaphysis. (Human Phenotype Ontology, HP_0005054)
Episodic Hypoventilation: MECP2
Myelin Outfoldings: MPZ, NEFL, PMP22, SOX10
  The presence of excessive redundant myelin in the peripheral nerve sheath. (Human Phenotype Ontology, HP_0004336)
Glyoxalase Deficiency: GSS
Parental Alcoholism: SPACA9, CAST, DNASE1L3, GABBR1, SPG21
Crush Syndrome: MB
Bipartite Calcaneus: FLNA, FLNB
  A two-part calcaneus, a finding that probably results from delayed coalescence of two primary calcaneal centers of ossification. (Human Phenotype Ontology, HP_0008127)
Hypergastrinemia: MCOLN1
Pear-Shaped Vertebrae: MMP13
  Bulbous appearance of the anterior vertebral bodies, such that the vertebral bodies have the greatest vertical height anteriorly as well as bulbous anterior superior-inferior contours. (Human Phenotype Ontology, HP_0004566)
Metatarsal Osteolysis: MAFB, MMP2
  Osteolysis involving metatarsal bones. (Human Phenotype Ontology, HP_0001473)
